Organism: Homo sapiens
Source: Alliance of Genome Resources disease annotations
Evidence codes: IAGP association of genotype and phenotype

Associated genes (1):
- RECQL4 (RecQ like helicase 4): implicated, IAGP

Disease: rapadilino syndrome
A syndrome that is characterized by radial ray defect, patellae hypoplasia, cleft palate, diarrhea, dislocated joints, limb malformations, long nose and normal intelligence, has material basis in homozygous or compound heterozygous mutation in the DNA helicase gene RECQL4 on chromosome 8q24.
Identifier: DOID:0050774
Synonyms: radial and patellar aplasia; radial and patellar hypoplasia
Parent terms: is a autosomal recessive disease; is a atrial heart septal defect; is a Rothmund-Thomson syndrome; is a Congenital Limb Deformities; is a Dwarfism
